# CEBPA (CCAAT enhancer binding protein alpha)

Organism: Homo sapiens
Source: ChEA3 tissue library, lung
Content: genes co-expressed with the factor in samples of this tissue

Co-expressed genes (300):
CTSH, TMEM125, SFTPD, C2, B3GNT8, SLC27A3, NAPSA, SCTR, LGI3, MMP28, SERPINA1, SELENBP1, CRTAC1, ABCA3, FCGRT, SUSD2, NPR1, CACNA2D2, HSD17B4, CAT, MTARC2, SLC49A3, SFTA3, MFSD2A, SLC34A2,
GPD1L, PEBP4, C1orf116, TXNDC11, TMEM37, ALOX15B, ALDH2, AGPAT2, PLA2G4F, LAMP3, IRX3, PPP2R5A, MAN2B1, TMPRSS2, C4BPA, TMEM163, ACP5, SFTA2, RENBP, DRAM1, CPB2, C1QC, RASGRF1, CXCL17, ASAH1,
HLA-DMB, SLCO2B1, HSD17B6, RHOBTB2, HLA-DOA, DUOXA1, DUOX1, ZMYND15, SFTPA1, SEMA4A, SLC39A8, HLF, MUC1, ALOX5, C1QA, SLC15A3, DHCR24, RNASE1, CD302, ELAPOR2, TNFSF12, ZDHHC3, AHCYL2, SLCO4C1, HLA-DPA1,
SNX25, ARHGEF10L, CXCL16, FBXW4, PRKCD, CTSS, CST3, GGA2, SLC46A2, HLA-DMA, GAA, LPL, AXIN2, CTSZ, IL6R, RPS6KA1, MAFB, HLA-DRA, NPC2, UBL3, LTA4H, SERPINF2, FOLR1, ZNF385B, GRN,
ARHGAP31, TMEM63B, LRRK2, ACSS1, TNFRSF14, SPI1, SIGLEC1, HPN, ARAP1, CYB5A, FUCA1, LPCAT1, SORT1, SCPEP1, PRKCZ, HYAL1, CD74, ACADL, TTC39A, PLA2G1B, GSAP, SLC22A31, HNMT, SLC7A7, SACK1E,
FHDC1, SFTPC, IL34, TOM1, ADPRH, APOE, TNFSF13, APOC1, ETS2, FCHO2, HOPX, AQP1, HLA-DPB1, GPD1, CLIC2, C1QB, IQSEC1, SFTPA2, TAPT1, AC007325.2, IRX5, C3, NCF2, CREBL2, MID1IP1,
GLUL, ADGRF5, HK3, CD4, TSPAN3, ARHGAP27, RAB17, UNC93B1, PLXND1, SLC15A2, MS4A7, SCNN1B, SNX30, NKX2-1, IRX2, CEBPD, CRY2, WIF1, CTSO, CTSD, MRC1, TMEM150B, ADA2, OTUD1, RASSF7,
OSCAR, FLRT3, SERPING1, AQP4, PARM1, COLEC12, WWC3, TFEC, CNDP2, RPS6KA2, PDZD2, CSF1R, STAT6, RILP, FAAH, FAM20A, SIDT2, FPR3, DTX4, OSBPL11, MARCO, HLA-DQB1, KLF13, SDC4, MAOA,
GALNT12, ACSL5, TMEM243, ANOS1, FCGR3A, KCNS3, MEGF6, SELENOP, LMTK1, SOD3, CD163, PRR15L, PID1, GUCD1, PPP1R13B, GSN, RMDN3, RAB20, BCAM, GKN2, ACSL1, CREG1, TNS2, ACE, RAP1GAP,
CYBB, CLDN18, CABLES1, FNIP2, UNC13B, ITM2B, AQP3, ITGB6, C4A, PLD3, RASSF4, MAP3K6, CMKLR1, PLXNA2, SAMHD1, AOC3, LYZ, CD300LF, FBP1, HSD17B11, AP5B1, MGAT3, SPRING1, LMO2, CGNL1,
OLR1, CDK18, TNNC1, FLVCR2, EMILIN2, PIP5K1B, GRAMD4, STX12, DAPK1, FOXA2, TCN2, FBXL5, COL8A2, LONRF3, NPNT, FMO5, PSAP, RNF128, SLC22A15, TYMP, IRX2-DT, GM2A, LDHD, SDR16C5, EFNA1,
NUCB1, HLA-DRB1, CBX7, MSR1, DMBT1, SNX1, WWP2, TEF, SYNPO, SFTPB, RHOB, GUSB, NDNF, RNF13, ENPP4, SUSD6, TSPAN13, ADCY7, SLC43A2, RAB11FIP1, PNPLA6, SIRPA, SLC11A1, CPAMD8, CITED2
